# cell death: increased rate (tacrolimus | tunicamycin)

Organism: Saccharomyces cerevisiae S288C
Source: Saccharomyces Genome Database phenotype annotations

Genes whose perturbation gives this phenotype (1):
- NPR2 (nitrogen permease regulating protein NPR2): null, classical genetics, increased rate of cell death after lysosomal (vacuolar) membrane permeabilization (LMP) in cells exp PMID:26510498

Parent terms: is a cell death: increased rate
